# mRNA cleavage stimulating factor complex

Organism: Xenopus laevis
Source: Gene Ontology annotations
Aspect: cellular component
Evidence codes: IEA electronic annotation

A protein complex required for mRNA cleavage but not for poly(A) addition.

Genes annotated directly (2):
- cstf1.L (cleavage stimulation factor, 3' pre-RNA, subunit 1 L homeolog): part of, IEA
- cstf1.S (cleavage stimulation factor, 3' pre-RNA, subunit 1 S homeolog): part of, IEA

Identifier: GO:0005848
Parent terms: is a mRNA cleavage factor complex
